GO term: monoatomic cation transmembrane transport
Species: Xenopus tropicalis
Database: Gene Ontology annotations
Description: The process in which a monoatomic cation is transported across a membrane. Monatomic cations (also called simple cations) are positively charged ions consisting of exactly one atom.
Identifier: GO:0098655
Parent terms: is a monoatomic cation transport; is a monoatomic ion transmembrane transport
Child terms with annotated genes: iron ion transmembrane transport (10); copper ion transmembrane transport (4); sodium ion transmembrane transport (71); calcium ion transmembrane transport (110); manganese ion transmembrane transport (2); zinc ion transmembrane transport (25); potassium ion transmembrane transport (129); proton transmembrane transport (58); magnesium ion transmembrane transport (4)
Aspect: biological process
Further genes annotated only to more specific terms: 353
Evidence codes: IBA biological aspect of ancestor; IEA electronic annotation

Genes annotated directly (3):
- XB5892783 (provisional ortholog of transient receptor potential cation channel subfamily M member 7): acts upstream of or within, IEA | involved in, IBA
- trpm4 (transient receptor potential cation channel, subfamily M, member 4): acts upstream of or within, IEA | involved in, IBA
- trpm6 (transient receptor potential cation channel, subfamily M, member 6): acts upstream of or within, IEA | involved in, IBA

Genes annotated directly: acts upstream of or within, IEA (13):
- chrna6 (cholinergic receptor, nicotinic alpha 6)
- grin2c (glutamate receptor, ionotropic, N-methyl D-aspartate 2C)
- grin2d (glutamate receptor, ionotropic, N-methyl D-aspartate 2D)
- p2rx1 (purinergic receptor P2X, ligand gated ion channel, 1)
- p2rx2 (purinergic receptor P2X, ligand gated ion channel, 2)
- p2rx4 (purinergic receptor P2X, ligand gated ion channel, 4)
- p2rx5 (purinergic receptor P2X, ligand gated ion channel, 5)
- p2rx6 (purinergic receptor P2X 6)
- p2rx7 (purinergic receptor P2X, ligand gated ion channel, 7)
- p2rx7.2 (P2X purinoceptor 7 gene 2)
- trpm2l (transient receptor potential cation channel, subfamily M, member 2 like)
- trpm8 (transient receptor potential cation channel, subfamily M, member 8)
- trpm8b (transient receptor potential cation channel subfamily M member 8b)

Genes annotated directly: involved in, IBA (10):
cnga1, cnga2, cnga3, cnga4, cngb1, cngb3, LOC100497855, trpm1, trpm3, trpm7
